Organism: Homo sapiens
Source: miEAA, NPInter precursor

microRNAs (1):
hsa-mir-29c

microRNA set: RP11-379B18.5
